male germ cell nucleus
Homo sapiens, miEAA, miRPathDB GO Cellular component mature

microRNAs (3):
- hsa-miR-215-5p
- hsa-miR-3162-3p
- hsa-miR-4423-3p
